Organism: Homo sapiens
Source: Harmonizome dataset GDSC Cell Line Gene Expression Profiles
Set type: cell line
Association: gene-cell line associations by differential expression of gene across cell lines
Measurement: gene expression by microarray

High expression (213):
ARSB, CEACAM8, BPI, ELANE, FUT4, PPIP5K2, DEFA4, FRY, PCNX1, TRPC2, CPAP, CEP83, AZU1, GPALPP1, BST1, SFPQ, RBM26, CEBPE, PRTN3, VPS13C, MED4, CDADC1, NME8, CLEC11A, NOD1,
CD302, SGK3, PTH2R, RREB1, NUCB2, MPO, ARG1, APPL1, CEBPA, CYBB, KPNA3, KBTBD11, TYROBP, RUFY2, ZDHHC6, RNASE2, P2RY13, CXCR2, GCA, ARID4A, HNRNPR, QTGAL, MGA, LYST, CD33,
SPI1, ANKRD27, LRPPRC, CLTCL1, CD4, SERPINB10, PRG2, FRAT2, MNDA, LAIR1, DIP, CAT, MFSD1, MBNL1, TFDP1, RNASE3, CST7, TUBGCP3, PSPC1, ZFP36L2, CTSG, ALG5, VPS37A, PDE6H, SUPT20H,
HIPK1, TENT5A, TPP2, CSF3R, HSD17B11, P4HB, SLC15A2, N4BP2L2, PLCB2, RASSF4, GPR183, LTC4S, FOXN2, MYC, CYSLTR1, ERLIN1, RETN, DFFB, DMXL2, MICU2, APOBR, PSTPIP1, ACTR2, FCN1, NUCLEOLIN,
LRP3, GPN3, FCAR, MYO1F, ZBED4, BAHCC1, SYNGR1, HADHA, CD244, POLQ, FCGR1A, MPHOSPH8, ATP8B4, EXOSC8, HNRNPU, PTDSS1, TCERG1, FLI1, MS4A3, LYL1, ITGA4, IL6R, PSTPIP2, LGALS9, AKAP11,
TMPO, MTRF1, NCOA4, ZBTB44, NXF3, MDN1, LPAR4, TSPAN32, CFD, GLA, CEP162, GFI1, LSM6, RASSF2, S100A12, SLC2A5, MMP9, LCP1, DOP1B, DENND3, RBM25, CHD1L, HP, PIKFYVE, TBX10,
MAN2B1, CTDP1, IRF2, NFE2, TBXAS1, RSL1D1, FNBP4, GRK2, SLC36A1, GTF3A, FES, NCF4, FGL2, PTPN22, FAM135A, ELF1, CDK8, H1-3, NHLRC2, PRKCD, NLRP3, PTPN6, RBM3, LIN7A, AIF1,
IRAK3, RAD51D, RNASEH2B, SLC75A1, DISC1, MATK, TMX1, ARHGAP11A, WDR37, DLEU1, DBF4B, RSRC1, ZBTB16, LST1, TOP2B, VAMP8, SREK1IP1, PARP4, RNF130, FKSG49, API5, H1-5, ADCY7, UCHL3, CTSW,
FLT3, FCER1G, EAF2, LMO2, MACROH2A1, TFEC, TOPBP1, MYCBP2, ADPGK, HHEX, PARL, APOC2, MSH5

Low expression (372):
DOLK, TESK1, AK1, TULP3, KANK2, MIER2, KLHL27, EMC6, PITPNA, CEP70, OPTN, PTCH1, PCGF2, ACVR1, DLGAP4, VCAN, GPLD1, SYNC, PPP4R3B, NEO1, HOXD11, FLOT1, BMPR1A, MED27, DMPK,
CTSO, TEAD4, TRAF5, CKB, MREG, CSTB, DMWD, BTRC, MICAL2, SPRR1B, DMTN, COL7A1, TPST1, CHST3, NBL1, NRBP1, HABP4, PFN2, GAS2L1, ARHGEF3, GOLGA2, GCH1, CPA4, GPR107, MEA1,
FRS2, RHOC, NEDD4L, CASK, SEMA3F, FADS3, PCDH1, GRK5, NMT2, LTBP1, GNG4, BBC3, BCL2L1, GPR161, KIAA0513, CNNM4, TMEM51, SURF1, RNF19B, ZNF85, NKX3-1, TRAF4, TMPRSS3, PORCN, GRAMD1C,
SH3BP5, TUBB3, MYH10, SMARCA1, PPP1R13B, SENP3, CARMIL1, CTTN, FKBP9, MYO1C, NDUFA8, PTPRF, TJP1, RAB13, ABI2, DOCK1, PLXNA1, MTCL1, GPATCH4, PSMD11, WWC3, TOM1, PBK, AKR1B10, HEY1,
PLSCR3, MAGI2, CNIH3, CRTC3, PACSIN3, NPAS2, DUSP14, CAMSAP2, CDH1, TYRO3, RHBDF1, DNAJB1, CHPF, TSPAN15, GALNT12, SCN11A, ANKRD13C-DT, DERL2, CAMK2N1, SPSB1, GARRE1, PRSS50, ALDH3A1, SNX7, ABCA3,
RABGAP1, FPR2, GAA, GAL3ST4, PAK4, TSEN34, RBFOX2, PDK4, DNAAF1, PCSK6, TP53I3, FZD4, DIPK1A, ODAD2, GDI1, FERMT2, PANX1, CDKN1A, BAG3, PNMA1, ANXA2, ATF3, TTC4, SULT4A1, PSMB6,
SLC9A5, FABP6, NGRN, LRRC49, FHL2, B4GALNT1, ECE1, OSR2, SNTB2, WFS1, SH2D2A, PIGQ, RAD23B, LAMC1, CLIP1, S100A2, GNG12, DCTN2, DSP, CTNND1, TMEM134, SUN1, DUSP1, TPM4, NPR3,
EPN2, GAP43, PECR, MUM1, RUSC2, HEY2, TUBB2A, EDF1, EDA, RNASE4, GNG11, ZNF287, DNAJC6, UBE2Z, HSPB8, ARPC5L, FA2H, MARCHF2, FAM50A, THAP10, ZNF204P, SORT1, AR, PLEKHA4, RRAGA,
RARG, PTPA, TECPR2, PLAAT3, SORBS1, IFI27, FTH1, KDR, TANC2, MEIS1, ARVCF, FZD3, IFITM1, RAB15, MAGED2, HLF, ACBD3, TBC1D16, GPS2, ZBTB38, STK16, GFM1, DUSP9, HFE, ARID5B,
KLF11, FZD7, OAZ3, LZTS3, LCAT, ZNF510, GPR153, ENAH, LOXL2, BMPR2, ENDOD1, ALDH5A1, RND3, ADGRL1, PLXNA3, FTH1P5, FAT4, TEAD3, UPK1B, MAN1B1, PRSS16, SYNE2, FER1L4, NUAK1, SLC6A8,
GLB1L, TLCD3A, NPAS3, DAAM2, KDM4D, EEIG1, NIT1, ITGA3, DYNLT1, MAP3K14, ADGRL2, ATN1, IL1R1, ACADL, MAGEA1, MAFF, NTRK2, ARHGEF12, TIMP3, RHOB, LRRC8E, COX10, LRP6, CRAT, PKNOX2,
MAP4K4, P2RX6, TCP11, TRIM2, RNF25, TACC2, SH3BP4, ADGRF1, BACE1, TLE5, CEP112, TNNI3, SPATS2L, IQSEC1, TP53AIP1, ARHGAP12, NPC1, EXT1, CCDC28B, ISG20, VAPB, PPFIBP1, CCL13, SRC, HPSE,
GPR157, FGF9, SH3GL1, CRIM1, SLC38A3, PI4K2A, EFNA4, FYN, MEAK7, RAI14, USP18, MCC, KCTD7, ATP1B1, CRK, DRC4, TFEB, GFPT1, CCS, TEAD1, PHKA1, DNM1, ASIC2, NTN3, MAGEF1,
TPM1, HOXC4, ZFPM2, PCDHB6, MLXIPL, PTPRK, GSTA4, SKIC2, SLC31A1, KCNJ15, FXR2, NAV2, PJA1, WDR55, GPRC5D, CLCN2, PCNX2, RABEPK, CRYM, GUK1, PLCG1, FMO1, NOX1, TRAF1, PLPPR4,
SLC22A3, CX3CL1, MAGEA10, TRIM32, TH, TAX1BP3, WNT10B, PLEKHB1, EXOC2, CROCC, TNFRSF21, HSF2BP, AKR1C3, RAB11FIP3, MFGE8, ODF2, BGN, DSG2, BICDL1, PCDHGA1, TAGLN3, CACNB3

Gene list: KY821
